Organism: Homo sapiens
Source: Harmonizome dataset Roadmap Epigenomics Histone Modification Site Profiles (part 1 of 2)
Set type: histone modification site profile
Association: gene-histone modification site profile associations by modification of histone near gene in cell or tissue
Measurement: histone DNA-binding by ChIP-seq

Genes (4961):
TRAPPC13, PHF6, WDR19, LMO3, MDH2, DLX6, CARMIL1, DDX59, CHAMP1, AGBL4, NGLY1, SNHG1, ATG4D, COA1, SLC4A3, TXNDC16, SEC62, CIDEA, EBP, GRAP2, SMYD5, NMB, SPATA17, RIMKLB, NUDT17,
TCP11, SNTG2, ENO4, DDX19A, PPM1L, DPH7, ENHO, PAQR5, JPT2, OPA3, MCM6, LOC441242, NRF1, NRK, MITD1, ZNF333, ATP5MK, ATXN3, CPXM1, GABRE, C1orf56, LOC441666, HSF1, WIZ, DGKI,
PYROXD1, SHANK3, FAM171B, LOC100506474, ZNF701, ODF2L, TMIE, DUSP8, ENTPD3, MYH10, ACCS, ABO, CXCL16, XPO5, RNU4ATAC, HSD17B10, POLR1F, FAM24B, NOP53, VBP1, ZNF331, TTLL3, L3HYPDH, ACHE, IDS,
MUSK, LOC100505715, MYLK-AS1, KCND2, BAG4, CDCA4, STON1, RER1, DCLRE1A, ZNF343, CFAP276, NKAIN3, LINC00115, EHHADH, CCDC28B, CIMIP2C, OSM, NMRK1, PKIA, NR2F6, SLFN13, JCHAIN, MELK, BLTP3A, RSPH3,
YTHDC2, UBE2E2, ZNF513, XKRX, NUDT5, TOP2A, CLSTN2, DTYMK, CIT, CEP57, POP4, SSTR2, TIPIN, IGFBPL1, SLC35D3, PFDN1, LOC100506023, ZMPSTE24, CRYBB2P1, EEF1A2, SMIM15, EIF2A, DOCK1, PACSIN2, ACSL6,
PEAK1, CRACR2A, HMGN2, YEATS4, ACVR1C, STIM2, RO60, ADAMTS6, YIF1B, B3GALT5-AS1, ERLEC1, H2BC14, ANKS6, CDHR5, USP43, SNX19, EXO1, CENPQ, HSPE1-MOB4, THBS4, SLC25A44, RNF135, ANKRD20A3P, NPY2R, PRCP,
PKDREJ, YAE1, TNFAIP1, MELTF, SNORA26, NHEJ1, KIAA0586, NARS2, FAM241B, VWCE, ACACA, CMPK1, PSMG1, BOLA3-DT, LOC100507373, IDH3A, POLR3D, PLOD3, BTF3L4, SNORA16A, ZBTB26, QNG1, DBF4B, ARB2A, SCAMP1,
CLDN12, TPTE2P1, C12orf75, USPL1, MIR320A, IMPDH2, MOCS2, ZNHIT1, P3H1, SPATA33, ZRANB3, RPL23AP53, ROCK1P1, PDCD10, NEBL, UFD1, DCAF12L2, SEH1L, DNAAF1, EME1, POLR2G, BMI1, MAGOHB, MBNL3, KCNH3,
ZNF443, METTL14, RAD51AP2, MCMBP, CD3D, QRSL1, NCOA2, IMP4, SLFN5, DUSP12, ARMC10, MSH3, RUFY4, ZNF414, SCLT1, AKAP10, ARHGAP19-SLIT1, HAX1, HACD1, PNMA8A, GTF3C3, ABCF2, REV3L, PF4V1, SGSM3,
VPS16, NUP85, HEY1, DNAJB2, ZFYVE28, CCNE2, TUBB4A, DUOX1, IRGQ, SEPHS1, C11orf65, ORC4, SOX11, AP1M2, AIRIM, MAP2K1, NAA15, ARL1, NR4A3, SORCS1, TMEM181, PC, QPCTL, POLA1, ZBTB20,
LOC391322, FHIP2B, IKBIP, ANK1, PEX11G, FHIT, NAT8B, RPP40, RPGRIP1L, ZSCAN22, ERAL1, PPIF, ZNF182, MARCKSL1, TRIOBP, OPHN1, NBPF1, KIF26B, FRRS1L, LOC375196, TMEM126B, PPME1, FAM168A, ASB9, CSRP2,
C7orf25, MAPKAPK5-AS1, ARMH4, ASXL3, TRAPPC4, TMX2, BEX5, CLHC1, KCTD19, CEP78, FAAP100, MAP1LC3B2, NUDT2, KLHDC7A, COQ6, ELAPOR1, LGALS3, GEMIN8, LOC286059, RORC, FAM184B, ZNF671, MARCHF5, RGS9BP, ACOT4,
MRPL1, PCSK7, SNRPD2, PRRC2C, GPBP1L1, ANKRD22, HS3ST3B1, RPS2, ZNF689, RSF1, DENND4A, DCTD, PRR5, ZSWIM2, PSMA4, CIBAR1, AKR7A2, ATPAF2, PEAR1, IGF2BP2, SNRNP25, CFAP46, PLCXD1, TRIM69, PAPOLB,
SSH3, ANKIB1, SLC35E2A, KRIT1, EPB41L3, KIF18B, ADORA1, UTP6, PNMA2, SPSB2, SLC49A4, IWS1, MAP4K3, PBK, APBA1, CFAP91, B4GALNT3, ANG, CLCN2, DUOXA1, TTC28, SGO2, ABCB8, TSHR, LOC646762,
PRKRIP1, MROH8, ALDH1L1, PRC1, DGAT2, PPFIA2, KMO, C8orf33, NEK10, EIF3D, ARIH2OS, MFSD2B, SAMD1, SEPSECS, VPS13B, EMBP1, SPIN2A, NEK9, BCS1L, CTH, LMTK1, TMX2-CTNND1, PCDHB4, COL24A1, ATP11A,
GTSE1, TOP1MT, NSMCE4A, MCEE, ANKRD49, POM121L2, ARHGEF28, TXLNG, PARP3, DXO, CCDC47, RGS17, SMIM8, ST6GALNAC3, PARD6B, ZC3H18, WIPI1, TYW5, TFAP2C, SS18, LOC100287015, FAM32A, NPTX2, MESD, IMPA2,
TMA16, NAPEPLD, GPR162, ZNF653, H2AC11, TM4SF5, FERD3L, CERKL, TMEM82, ARMC7, ATF1, MFSD1, WNK3, GPR18, SOX30, SLC25A1, SLC22A17, QRICH1, BOLA3, PTRHD1, CLN6, TIMM10B, PLIN4, ZFP2, CENPH,
ERVMER34-1, FAHD2A, MDGA1, HINFP, CARD16, FAM81A, ZNF786, THAP7, TMEM109, SIX6, ERO1A, DEDD, HDAC9, CLIP3, CDC37, TBC1D32, RAD1, SNRPD1, ATP5ME, WFIKKN2, LOC730102, NDUFA6, MIR615, COG7, GTF2H2C_2,
ZNF784, MIR3184, KATNAL1, LOC339529, LOC643542, USP46, GPR3, RNFT2, ISLR2, PLK4, ADH5, ADRA2B, OSTF1, TMEM9, TMEM54, SAMD8, MIR3663, CCDC157, ARHGEF18, C9orf85, ZNF420, TMEM97, RAMAC, CHRNA5, OSGEP,
RAX, HDAC11, KIAA0513, RTN1, AAMDC, LDHC, PRKCI, STK40, NDUFAF4, DEUP1, NUDT21, DPY19L4, MAPKAPK5, APAF1, MGAT5B, UPF3B, ANKRD18DP, PAH, DNAH14, CEP152, SEPTIN5, C6orf120, NDUFAF7, DUS2, RAET1E,
VLDLR, MARK2P9, MAFA, SUGT1P1, SEPTIN7P9, C8orf48, NUP35, NFXL1, TTLL7, GUF1, PRSS35, SYNCRIP, MPHOSPH6, ACAA1, CLCN7, LOC154761, ZNF846, PXDNL, VRK2, MAPKAP1, PPP3CA, MZF1, SRPRA, ASB3, SIM2,
ARPC1B, SAMD5, TMEM120B, IMPACT, SYNC, WBP11, BSN, ZNF594, DHRS4L2, GAN, RNF24, POMT2, TATDN1, GCOM1, FGF14-IT1, STAG3L2, ECSIT, ZZZ3, C1GALT1, COA5, LGR6, NLE1, ACBD6, ACSL4, RBP7,
NPM2, TYMSOS, NEUROG3, GRIP1, GPM6B, CRABP2, PM20D1, KCND1, MIR3153, IGSF8, SOX14, HAR1B, ESCO1, GPC2, GPC3, SORBS3, STAU2, SPG7, DMC1, PDCD2, MRNIP, GOLGA1, STX16, MIR1258, CENPM,
AIG1, CGNL1, CDC37L1, DOCK3, RTN4RL1, RIMKLA, COX16, ENOX1, TXN2, PMS2, ORC2, KIF19, SIMC1, NBR2, LENG9, PEX16, HSP90AA1, RAB8A, ICAM3, LINC01559, ZNF165, PKHD1L1, MMUT, MRPL21, NR2C2AP,
MATCAP1, UMODL1, SLC35G2, TPR, DKC1, PPM1F, RARS2, C14orf93, EXTL2, H2BC26, SYTL2, ATF6B, TATDN3, CASP12, PKP1, MVB12A, RCN2, MAK, SNORA21, CDH12, PFN4, FAM114A2, WHAMMP3, MIR1284, TAF3,
LMLN, PASK, E2F7, ATP2B2, LYRM2, ZNF112, ZNF568, STPG2, GAA, CDKL3, ZNF300, SHPK, TRMT2A, SNRNP200, HECTD1, SLC46A2, JMJD7-PLA2G4B, SEMA4F, GPAT3, KDM4A, EPHX4, OXNAD1, ZBBX, NUP133, CD300A,
H2AC8, KCNJ5, CCNA2, ZNF471, PSMA5, INTS7, DNAAF8, PKMYT1, KIF1B, ARHGAP33, MBLAC1, MCTS1, DDX50, ZBED6, ZNF433, SMIM10L2B, ATOSA, TRPC3, FAM151B, LETMD1, HSPE1, PSMC1, RAP1GDS1, ESYT3, PGM2L1,
VWA2, NAE1, TNIP2, HMSD, ACTR1A, ISL1, CFAP36, MAP6, RIMOC1, PTCD2, TTC23L, ANKRD11, SCMH1, CCDC62, ZNF398, SH3KBP1, TTPA, ZNF524, ST7-AS1, SLC4A8, VMA12, SDR16C5, SEC16B, ZNF491, MIR3960,
THAP7-AS1, KCMF1, BST2, TIGD3, GTF2F1, SNORD15A, TMED2, NUCB2, H4C1, CTNND2, TSACC, FHAD1, LOC554206, COX14, AGGF1, LACTB, DCP1A, RTKN2, NCOR1, TM6SF1, BPNT1, DHX30, ATP8B3, TMSB15B, TMX4,
COL4A6, LOC642852, ALOX15P1, LHFPL3, B9D2, CYP24A1, STX2, STX16-NPEPL1, LRRC14B, NME9, ZNF799, PLCXD3, TAF6L, EFL1, WWC2, MTMR10, CNTN5, H2AC15, PEX7, ZNF391, PRTFDC1, RHOT2, ALKBH4, RHPN1, TUBB6,
NEMP1, SULT1C4, ATG2B, LOC730101, CEP112, BCLAF1, ADGB, SYN2, HACE1, IFT52, CFAP418, EIF3L, WIF1, MRPS7, SLC17A5, CIBAR1-DT, ZDHHC6, FANCI, ZNF33B, LLPH, CABP7, SVBP, PIGW, JMJD4, PLEKHM1P1,
UTP4, RASA2, CPEB3, SWT1, ATP7B, TTC8, SPATA4, LOC100133091, IL12RB1, GATB, HCG11, CASC2, EPB41, HIRIP3, PRP4K, RGS22, DDX54, ORC1, NAAA, APOM, LOC728819, CEP104, CFAP298, SPIN3, MOCOS,
PRIM1, NT5C1A, GXYLT1, OXGR1, FUS, SPAG6, C19orf33, LMF2, H2BC10, DCAF10, SRSF12, CEP70, HMGCL, NUP160, KCTD21, ADAMTSL5, ACTR3B, TIMM9, SERF2, NKX6-1, LRFN5, TRIP6, TRAM1L1, FLJ33534, KREMEN1,
DHRS7B, USF2, IL17D, KRABD1, DCTN4, HENMT1, ATP5PB, SLIT2, TNFSF13B, FBXL13, SLC25A14, ZNF221, ABCG4, FBXO3, SLC52A3, LRFN3, FCRLA, LBX1, FSTL5, MSX1, SLC12A8, RNGTT, PPP2R3B, CCDC3, FKTN,
ATIC, CSTPP1, ZRSR2, PABPC4L, CPSF7, PALS1, SHC2, ABCA3, ISCA2, PUS7L, LCN2, C2orf42, ROBO2, SH2D5, GOSR1, ULBP2, CLPTM1L, MIR9-2, PLCE1, RAD54B, INKA2, NDUFV1, WASHC5, TVP23C, INPP5J,
SH3GL2, JAGN1, FBLN7, RABGEF1, HIVEP3, FOXRED1, TAFA4, IARS1, AHCY, MCRIP1, ETV5, LOC285074, RPS2P32, APLN, UBE2D3, STIL, RRM1, PCNT, ANKRD53, LOC644554, PAPSS1, FMO4, YBX3P1, SEMA5A, SLC35A2,
TRAP1, ITGA2, PARG, HS3ST1, COL22A1, LRRC4, TUBA1C, STEAP4, HSD52, LOC100132356, AARD, COPG1, ADAM17, NEMF, POMC, CAMKMT, FUBP3, DPY19L2P4, CIB2, GPX7, BRD7, DENND6B, LINC00336, FARP1, NUDT11,
EPHA3, OMA1, CCDC28A, KIAA1586, SLC71A3P, PEMT, ZNF300P1, ATP8A2, COPB2, TMEM68, SLC19A1, RABGAP1L, ZNF214, ME1, SCN1B, TMC7, CYB5R1, C4orf46, KIF23, CPA6, PACS1, SCN3B, IL3RA, MKI67, TRMT2B,
H2BC9, NHLRC2, CEP63, ASB7, GRIPAP1, NEDD9, EAF1, ODC1, VMA21, SCNN1G, BPGM, PKD2L2, KLHL12, CDC7, RECQL5, ARMC3, LSM1, SPCS1, ZNF614, RAET1K, CIMIP2B, SGIP1, TFDP1, BLK, CPE,
IRX3, SLC18B1, CRACDL, LLGL2, RPIA, LRIG2, SNORD110, GARRE1, CHRNA7, AAK1, NRDE2, LRP3, GLB1, VCPKMT, RTL10, TASP1, MAPK12, FAM66B, METTL21A, KY, UTP18, SEC14L5, PHF20L1, ZNF765, ADAM32,
ZNF623, HBM, GGPS1, ZNF419, RAB29, BAP1, CARMIL3, ALDH1B1, CXCL6, USO1, KIAA0930, MSRA, LDOC1, CHRDL2, CFAP206, FAF2, SUPV3L1, COL6A2, SLC25A40, SHC4, SLC25A13, POLR1C, RBL1, MACIR, GBP4,
CD72, ZNF425, ZNF107, DISP3, ZMYND19, CHFR, SLC38A7, ALG6, FTSJ1, APOBEC3B, ZNF668, RFNG, MTF2, ENTPD5, ENSA, PCNX1, DPH2, ANKRD6, MIR4767, SPAG5-AS1, ARHGAP1, KIAA0232, MBTPS1, GTF2F2, SALL2,
MAP3K12, DOC2B, DIO3, LRWD1, ZNF181, ATG3, ADCK1, MTCP1, NACAD, STX5, HMCES, CD79A, MRPL58, ADCY2, ABCB6, NDUFA2, ALDH6A1, LY6S-AS1, ADD2, SLC25A6, MKKS, CDC42BPB, AGMO, ZNF467, RSPO1,
USP49, SENP7, ABHD18, MCM8, NDUFB9, GPS1, EPC2, NOL6, ACTR3, FAM133A, UBXN10, ZNF624, DACH2, ONECUT1, RNF175, ZPBP, MGC72080, MYBBP1A, C10orf67, MAGEH1, FBXO41, SAT2, FBXO5, DSCAML1, MIR192,
FBN2, PLEKHD1, PREB, GDF1, DNAJB9, DUS4L, REC8, DEPDC1, TUBB2A, ZNF493, SCNN1B, FBXW2, SHISA4, ACSM3, VTRNA1-2, LOC728084, BFAR, TTK, GUSBP1, AQP5, CTTN, NMT2, WDR3, STX18, PPP1R37,
ATRX, POLR2F, TMEM101, TSPAN12, NTF3, HARS1, PKN3, GPX4, FLJ36777, POLR2J4, STK32C, TFPI2, ADAM23, GID4, ST6GAL2, LHPP, ZDHHC4, C14orf119, DNAJA1, NANOS1, ACD, UGT1A10, ADAT3, UGGT2, H2BC11,
SKAP2, NEU3, C1orf174, TCFL5, AP3S1, NT5C3A, LOC400940, RETNLB, ARFGEF3, ZNF230, CNOT10, MRPL45, PIGM, PRPF31, PXMP4, GBGT1, SMIM20, TMEM208, KATNAL2, PMPCA, LOC728752, PHYHIPL, RTL5, HDAC8, ADGRV1,
SYT17, WASHC2A, SUCLG1, LOC100288974, SELL, INTS14, DPYSL2, DHX40, SYCE2, H2BC21, TADA2A, FTO, ZXDA, SRXN1, TUBGCP5, CIDEB, PPID, WSCD1, CDK5RAP1, MED16, TMEM222, RFWD3, AKAP7, CCT6B, ZNF227,
AP3B1, SFSWAP, PLCB2, NECTIN1, EIF2S1, USF3, SLC25A33, MYL6B, GPN1, DSEL, LRRC25, APCDD1L, FAM86HP, UQCRFS1, ARSD, TBC1D24, C5orf34, CHRAC1, MIR4664, ESPN, FAN1, FECH, TCEAL3, PLIN5, MRM2,
PRMT9, ANAPC11, GIPC2, ZNF212, GALNT8, ARID4B, ANKRD27, ZNG1C, LOC389705, SEPTIN3, ZNF793, KAT8, CLASP1, HMCN1, TEDC2, DNAH12, ACVR2A, NDST3, BORA, GCN1, ZNF845, CCDC82, MRPL38, NAF1, LAS1L,
MMAA, RMND5A, NAPRT, DEF8, PSPH, AP5S1, GCH1, RAET1G, PLAG1, CPSF3, SGPL1, NLRP14, ATP6V0D1, ZCCHC7, NDUFS1, NCAPH, TSPAN9, RELL2, RNPS1, SPINK2, RTL8A, EIF3F, RND2, MAPK4, SCGN,
RBKS, HFM1, DNAJC27, IP6K1, PTPRO, C2orf15, OGDHL, CRAT, CCDC68, SPTSSA, SYT9, ERICH3, PTCH2, DPP9, STYXL1, ANO3, CITED1, C1GALT1C1, DNPH1, MACROD1, CHIC1, IGF2BP1, DLEU7, MFAP3, LINC00685,
SPRYD3, ZNF497, STX1B, AP1S2, TEPSIN, SLC12A9, MOGAT3, PIGF, ADCY1, MIR2861, DCAF6, C1orf53, EXOSC7, KAT2A, CHST13, DPY19L3, LOC642236, TACR3, PCDH9, SHARPIN, ERGIC3, COQ3, SENP1, GDAP2, APOE,
CCDC7, CFAP119, GABRB2, DRC9, ZBTB44, SAP30BP, ZNF197, CYP1A1, NTSR2, TLR1, FBXO25, DHX29, PCNP, MED10, RPS13, GOLGA7B, TIPARP-AS1, ZNF367, VAMP4, PCK2, DHTKD1, MRPS22, ECI2, RBP1, IRAK1BP1,
TMED6, ADAMTS14, ARHGAP18, TFAP2E, SPAG5, ZNF611, AVEN, FIBCD1, CETN4P, DPY19L2P2, HSPA13, CLSPN, ZNF451, GPR27, CARF, POFUT2, TRPC4AP, STK33, SDHAP1, THAP10, SFR1, ODAD2, CDH24, PCNA, SNX13,
CYP4F12, HERC6, PLAGL1, MTX3, ZMAT2, TMEM108, UXS1, RPS6KA4, MRPL15, KIF4A, FAM13A, PRRT3, HPSE, SUSD4, SUGP2, SHOC2, MAP2, NPRL3, PTPN3, MIR636, CROT, DEPP1, ORMDL1, SYVN1, HMGA2,
HNRNPUL2-BSCL2, FASTK, SDHAF1, SMIM10, PRODH, H19, TMEM79, TMEM17, RBBP8NL, ZNF395, CCDC92, KCNN2, EPHA5, MISO1, HMMR, SEC22C, MOGAT1, MVB12B, ENTREP2, ANAPC1, POM121C, DAW1, DBX2, AHI1, ZFYVE1,
SNORA13, ZNF605, TRPC4, PRKRA, ORC3, PHF24, PPP1R26, ACTL10, MEMO1, ARG2, CHRNB4, FAM3B, SNORD55, GTF2H2C, MTCH1, CDK11B, ELL3, FABP3, SLC7A11, GLT8D1, ZNF565, STAT2, APOO, DNAH6, TIMM8A,
FREM2, ATG9A, LAMP2, RPL27, PDSS2, TOMM40, TMEM35B, SNORD25, C9orf43, ALG5, ZNF44, OXCT1, ACADL, CENPU, CPNE2, RHBG, TRIM45, RNF180, GPRIN1, COPE, GJB2, PRICKLE1, SNAI3, PALM2AKAP2, INO80,
TSNAX-DISC1, ZNF557, TNRC6B, NDUFAF3, DIS3L2, SLAIN2, CLDN4, RPS6KC1, CTXN2, HMGCS2, NALF1, ANPEP, LINC02913, RCOR1, TADA3, ANKMY2, RIOK1, RAET1L, FAM86C2P, PABPC1, ZNF334, CHMP5, GPN3, CCDC138, TCF25,
ATXN1L, STARD4, ZCRB1, RCL1, RTTN, NDUFAF1, COX11, TCEAL4, CDK2, NAP1L3, GPR161, ADGRA3, MYBL2, RABEPK, XK, FBXO4, SLC6A15, CDKN3, BICD1, TRPM7, PABPC1L, TDRKH, CASQ1, ZNF585B, RAB5C,
NRGN, CHCHD7, NPNT, SUZ12P1, ATP6V1C2, ZNF148, GJA3, GCLM, FHOD1, PMAIP1, MEGF10, AGA, MTERF2, EFS, KPNA4, ISM2, LOC145783, MAGEL2, SGK3, MST1R, CDC27, ATF2, SHISA5, TAB2, SLC9D1,
PSMB5, POLR2I, PPM1H, LNP1, SLC8A1, MMGT1, RWDD4, TIMM29, GAL, H4C3, KIF21A, CAPRIN2, COPS9, TMEM237, FLT3, LRRC75B, ZNF726, NANP, DNAJC24, NME6, ZNF208, ZNF155, MVK, ZNF286A, PRPF38A,
TWNK, VMP1, IDO1, ODAD4, MAN2C1, PRNP, PRR14, AFAP1L1, CEACAM21, PTGIS, CACNA1D, TMEM41B, ZNF529, TESMIN, MIR933, MRPL37, PANX2, RUNX2, SSR2, VIRMA, MBD3, NXPH1, BRCA1, MAK16, NMNAT1,
FAM161A, CHLSN, MOAP1, GPR132, CHUK, DRC1, DLG1, SUGT1P3, SLC1A2, ITGA8, LANCL1, TUBE1, CABIN1, FAM89A, AK7, PPP4R1L, KCNB2, FAM216A, DAP, NOL8, NOG, JMJD7, PITHD1, TMEM192, CCDC175,
ZNHIT3, NXNL2, ZFPL1, SAMD15, INTS6, TMEM185A, C3orf80, P3H4, SLC25A42, MIR1181, SIGLEC10, FDXR, DNAL4, ESX1, MOXD1, GFRA3, NKX3-1, PGAP6, DUT, GPSM1, SHC3, LAMB2, SNAI2, GINS2, SLIRP,
FOXQ1, LINC02897, BIRC5, ZNF782, OXT, EEF1DP3, MCOLN2, CENATAC, DHCR24, PSMD14, HSDL1, ZNF98, UPB1, SNHG7, GCSH, QRFPR, EEA1, ACP6, WDR18, BET1, SYT3, ERI2, ZNF141, DHRS7, MME,
PLAAT1, RASL11B, INTS10, RPS23, APOBEC3C, PPIL1, GSTT1, PURG, ANKRD28, NUFIP1, C2orf72, VRK3, CD164, PPFIA1, MRPS16, NDRG3, SLC7A4, ISY1, MAP1LC3C, TMEM221, AFG2A, BRIP1, SELENON, RYK, RINL,
FIP1L1, KIAA0825, HASPIN, MAP7, SNORD124, SMAP2, LRRIQ1, UBTD1, ROPN1L, ALKBH3, SUV39H1, LRRC57, RBFA, DGCR5, PRELID3A, SHBG, ZFC3H1, MIR4741, FMOD, AVPR1B, RLIG1, RPL7L1, SNRPE, BRMS1L, CENPN,
XRCC6, TRABD, ADRA1B, PAX3, DMAC1, NUP62CL, TGFA, GALR1, ZIK1, VWA8, ZNF546, LRRC36, C16orf86, IKZF5, UBE2A, PLIN3, SOX9, IFT70A, FBXO48, SERGEF, PILRB, LHFPL5, ABHD6, TPPP, NOL3,
TOM1L2, ZNF646, ERO1B, RPS6KA6, MORN2, NUDC, MX1, GIN1, NHERF2, RFX6, FMO2, LAMTOR5, AGK, SHROOM2, RMP64, TRIM59, ECD, CNTN2, STARD8, CCDC57, FAM169A, NRG1, MIR4270, CCDC137, FYRD1,
FRG1BP, ZNF396, RANBP2, MRPL4, DDX49, CAGE1, RAB40B, NAGPA, FAM135B, SLC25A12, WDR54, SIPA1L3, ZFP69B, PRRG4, CCT2, AK5, WWC3, HOMER1, KCNQ3, ARHGDIG, CHD8, SLC25A21, PGAP3, CETN3, FASTKD4,
ICA1L, CHMP4C, HEATR1, GATA4, ACOT9, NTAN1, TP53BP1, ACIN1, LINC00471, PEX11A, FAM222B, CNEP1R1, RHOBTB1, TBCB, RAD17, SRCIN1, SEC14L1, CHERP, NICN1, C4orf33, ZNF382, FGD3, RSPRY1, AASDH, H2BC15,
EMILIN1, LYSMD1, ERMARD, DHX35, CTNNA3, ZNF81, SKIC8, SERP1, MRS2, IMPA1, CGREF1, COMMD1, SMIM26, PTER, NDUFAF8, ZBTB39, ATP5PO, SYT13, TSPAN17, DBF4, TMEM127, SNORD45A, SYT7, HACD4, MRPL16,
ZFP90, PCIF1, UBE2C, DCTN6, TEKT1, SLC38A10, CDKL1, RAB3B, MRPS14, MAVS, LOC644838, NUDT22, DNAAF19, FHIP1A, PIP4K2C, PSTPIP2, AMER2, ETNPPL, CFAP251, CXCL3, ZBTB45, UBL5, MYCBP, RTN4IP1, RAB3IP,
PRSS22, NR1H3, TM9SF3, LRRC8D, NXPH3, AREL1, AIM2, GMCL1, PDCD11, SCPEP1, SGO1, SMC1B, RRN3P3, GLRA2, UBFD1, TBC1D14, CCDC22, DYNC2LI1, LOC643923, TBX4, HPGD, CD7, LOC100128531, ST3GAL1, LRRC8E,
FLJ30679, NUP54, TMEM256, MSH2, DYNLT5, PDCD1, DCAF13, GAD2, SMIM43, RMI2, NPHP4, ATP13A2, MIR641, NOL4, G6PD, HTT, MFSD6L, IFT56, MRPL39, WDR33, ACAT2, ATP5MC2, CYRIB, ANO10, HTR7P1,
ELAVL1, PRKN, KCNQ5, GART, ERICH6B, GPR158, C21orf58, PPP2R3C, ZNF160, FAM3C, TSSK3, PAICS, FAHD2B, TFB2M, PACSIN1, ZNG1A, RNF32, BCAS3, TMCO1, ZNF285, TCTN1, NKIRAS1, ZNF488, PRXL2B, ANO7,
CEP41, RTRAF, IQSEC1, CEP68, C12orf56, NRBP2, RABIF, HDHD2, HCN1, CACNA2D3, DUS1L, TRMT10A, DRC11, LAMTOR3, TESK1, GCSAM, DCBLD2, SSU72, CCNB2, ATF6, IGF1R, CTNS, NFE2, PIP5K1A, SNHG20,
SH3BGRL2, BOP1, LGALSL, CACNA2D2, FAM168B, CYP7B1, LOC439994, SPTLC1, IFI27L2, TPPP3, ZDHHC14, CDKN2B-AS1, TP63, ZNF627, HDAC1, ZNF223, LMNTD2, PCNA-AS1, CAPZA1, SCNM1, CERS6, ZNF510, CERS1, PTCD1, GCA,
SUPT7L, TGS1, PMS2P1, PHTF1, PRPF3, MBTD1, DHX57, CEBPZ, CDC14B, SLPI, ACTR6, TFAP4, TMEM177, FBH1, FBXO21, LOC100507053, LINC00612, MORC2-AS1, ROMO1, CCDC150, C9orf40, HR, GGT6, CWC25, EZH1,
DEMA1, TXNDC9, UROD, PWP1, TBK1, TOLLIP, FDPS, HAUS5, SNHG10, ATP1A3, MRPL55, KIF16B, ZNF729, SLFN12, GSTA4, CTR9, CCDC39, HIGD2A, IFTAP, APIP, MET, PANK3, SPATC1L, NYAP1, HTR6,
MIR191, CMPK2, WIPF2, NME7, LRRC42, LCAT, RAB30, NWD2, LYRM4, CHMP1A, HHIPL1, MTMR12, AGTPBP1, RHBDL3, ZNF833P, AHCTF1, POP1, ULBP3, SLC20A1, CRYL1, OSGEPL1, H2AC14, CNTFR, MAPK9, MTERF1,
MTRF1, NSMCE2, ZNF474, RARB, GPR20, PDCL3, NIT2, DKFZP434A062, TMEM258, UQCC1, PSMD2, POLR2J, RAB3A, SLC38A12, MIR155HG, HOPX, METTL17, PHF13, MMP25, ANKRD42, ELOB, NCK1, DCUN1D5, BTN3A2, CLIP1,
CREM, CFAP43, CEP170, SV2C, SLC6A20, ZDHHC8BP, ZNF804B, ZNF511, CUL7, KIF15, HYPK, ABCG2, RTN4R, MFN1, SPINK1, CATSPERT, AKAP9, SEC24C, WNT6, ZNF114, MTTP, CIMAP3, MT3, SNHG4, HSD17B7P2,
GMPPB, MIR196B, MACF1, ZNF616, ZDBF2, MED26, HMGCR, TBR1, PGAM2, CDH15, KLHL22, MTRR, SLC2A1, SENP6, RBM12B-AS1, ZNF876P, RCOR3, NEFL, TBX5, DNAJA2, MOSPD2, ST6GALNAC2, ERICH6, GPD1, TBX20,
APH1B, ZNF408, KCNA4, SLC5A6, COL7A1, PAQR8, TMPPE, CHAF1B, TMEM273, ZNF658, SFXN3, PDCD1LG2, RNU11, LAMC3, SLX4, COX7A2L, GDE1, PCOTH, NCMAP, MOCS3, CFAP70, SNORA14B, CEP83, ARL3, LOC148413,
BRCC3, PLPPR5, SYP, THUMPD3, CENPW, CLASP2, MKS1, GAK, NFYA, C12orf42, MRPL36, MCMDC2, ANKRD20A11P, ANAPC7, KLHL4, SERINC4, IFT70B, PCGF6, KLHL3, DUSP23, BRF2, ATAD3A, IDUA, ATAD1, TRIM7,
SNORD74, TTLL12, MUC13, ABCA6, CBL, ZNF525, PYROXD2, PTPN9, MSTO1, UBXN7, ANKS1B, EXOSC10, PHLDA2, LOC283194, NODAL, TBC1D8, LGALS17A, CCDC181, FOSL1, HNRNPUL2, GK, CEP250, LOC284798, ST7L, PRKCG,
STRIP2, MIRLET7I, STK25, NUP58, MAPK15, HS3ST2, BTBD2, TAF9B, PKN2, FRG1, DDX60L, DEPDC1B, TBXA2R, EMID1, CNR1, CLNS1A, KICS2, KIAA1328, SPAG9, MCTP1, EEF1AKMT2, DDHD2, KIF11, HCG25, KLHL33,
FUCA2, PPP1R13B, FBF1, CYP4F3, TWF1, RIPPLY2, EIF2AK2, SLC16A1, LSR, FAHD1, VMAC, MAP2K2, SHF, HTR1E, SANBR, LRRC34, CCRL2, VPS39, MIR152, CRIPT, CERS2, USP32, PPP3CA-DT, CCT6A, FANCM,
EXTL1, EMC3, RILP, EEF2KMT, POLR3F, EXOC1, ZNF613, TAF13, LOC729506, WDR17, PRRT4, GNMT, PAXBP1-AS1, TP53, NOA1, SYT2, SNRNP40, TUBA8, HARBI1, MAP3K15, PCLO, TXN, LMNTD1, ZNF77, PSMD10,
ALDH1A3, ABCB4, DYNLT3, SNX32, ROBO3, SLCO4C1, PRSS30P, ZNF573, FAM131C, PREPL, CDC25A, ELP4, ZNF808, LY6E, ZNF540, CNPY4, ANKRD26, IFT27, MLF1, EYA1, CMTM2, ZNF41, LRRC66, CATSPERZ, SYT15,
RIOK2, C5orf52, RXFP3, B4GALT6, LOC100506469, TTLL13, AXDND1, MALT1, DLX5, KLHL32, ACE, EEFSEC, FBXW9, SH3BGR, TSG101, LINC00482, PODN, TTC3, ALKAL2, ZRANB2-AS1, TLK2, CWF19L2, DNM3, FAM204A, DDX11,
BST1, ENPP2, SERPINE1, GPR157, ZC3HC1, PRXL2A, AIMP2, HARS2, PGBD2, CPOX, DAPK2, SHCBP1, CCDC34, SNORA44, NSUN4, ANKRD45, LYRM9, ABCC13, CCDC43, PAFAH2, TMTC4, LOC399815, ZNF473, UFSP1, ZDHHC13,
RFT1, GPR21, PLBD1, MYO5A, D2HGDH, ZFP69, SMYD2, NHLRC1, HAND1, ADORA2B, THSD1P1, ZNF487, TUBGCP3, EML5, NCAPD2, USP35, STEAP1B, ROM1, ETFDH, STX4, ZNF836, MESP2, BCKDHA, CCDC167, CEP295,
LRRC71, CFAP47, CA8, DPF3, ZBED5, PLD5, CHCHD6, PIGG, ENTPD7, CELSR3, PPIL6, LOC100129361, COIL, SOD3, NALF2, GRIK1, C2orf69, RPS6KA3, SLC66A1, NCSTN, DNA2, GPT2, KBTBD8, DEAF1, ABCD2,
BLM, INPP5B, NAA10, SDHAP2, LIPT2, MYDGF, MMAB, DPYSL5, CALY, CZIB, CEP76, ERCC6L, CCDC124, TOX4, B3GAT2, PSMC5, LINC01465, FAM24B-CUZD1, UBE2W, RIPK4, TMEM53, TMEM179, HSD17B2, WRAP73, DTNB,
TIPRL, CEP131, CIZ1, MOB1B, RBFOX2, WNT4, GUCY2D, MRPL30, ERC2, SPEF1, MASTL, TLCD3A, CDK5RAP2, SLC16A12, FAM162B, KDM7A, SERP2, GPRC5B, ZNF639, GGH, RFX8, RIPPLY3, ZNF250, DGKZ, SLC25A19,
DDC, NDUFB11, FASTKD3, PRPF4, TRIM38, KIF7, ZDHHC1, TMEM229B, PLPP7, IMMP2L, HSD17B7, BRAP, SYN1, SLC25A27, GUSBP5, STAG3, FUT9, EPSTI1, MSL3B, SORL1, PRCC, TIMM10, LARS2, ANKRD30BL, ELP3

Gene set: H3K4me3_Rectal Smooth Muscle
